Gene list: spherical high-density lipoprotein particle
Species: Homo sapiens
Database: Harmonizome dataset GO Cellular Component Annotations 2025
Description: A mature high-density lipoprotein (HDL) particle, converted from discoidal HDL particles following the esterification of cholesterol in the particle by phosphatidylcholine-sterol O-acyltransferase (lecithin cholesterol acyltransferase; LCAT). (Gene Ontology, GO_0034366)
Link: http://amigo.geneontology.org/amigo/term/GO:0034366
Set type: cellular component
Association: gene-cellular component associations from curated gene annotations
Measurement: association by literature curation

Genes (8):
- APOA1 (apolipoprotein A1)
- HPR (haptoglobin-related protein)
- PON1 (paraoxonase 1)
- CLU (clusterin)
- APOC3 (apolipoprotein C3)
- APOC2 (apolipoprotein C2)
- APOA2 (apolipoprotein A2)
- APOM (apolipoprotein M)
